decubitus ulcer
Homo sapiens, Harmonizome dataset DISEASES Text-mining Gene-Disease Association Evidence Scores

Decubitus ulcer is a chronic ulcer of skin where the ulcer is an ulceration of tissue deprived of adequate blood supply by prolonged pressure. (Human Disease Ontology, DOID_8717)

Set type: disease
Association: gene-disease associations from automated text-mining of biomedical literature
Measurement: association by text-mining

Genes (73):
MDS2, ALB, NHS, OSCAR, ZC3H12D, TTR, ABRA, IARS2, FGF2, PCP2, PPP6R3, BSN, NT5C, PTPN7, CRP, CDC5L, TIMM13, MAGEE1, FCF1, CYTIP, SLC17A5, FBXW2, NALF2, PRRC2A, PRKCZ,
IGLV3-10, MAD2L2, PDGFB, PEG10, DCN, TACR2, PIK3C2A, TF, FTH1, FTL, MATK, NGF, UBAP1, NDUFS2, MID2, SUCLG2, NDUFAB1, FN1, NOCT, PER1, MB, TCF4, TAS1R3, ELANE, NDUFS7,
GAN, WIPF2, FOXO3, PEPD, NME1-NME2, IBSP, HBA2, APEH, TGFB1, CALCR, SRI, CSF1, CST7, TKT, SLPI, BCHE, NME2, FBXO32, OR10T2, ITGA2, F2, HLA-DQB1, MDK
